low-affinity IgE receptor activity
Macaca mulatta, Gene Ontology annotations

Combining with low affinity with an immunoglobulin of the IgE isotype via the Fc region, and transmitting the signal from one side of the membrane to the other to initiate a change in cell activity.

Identifier: GO:0019769
Synonyms: low affinity IgE receptor activity
Parent terms: is a IgE receptor activity
Aspect: molecular function
Evidence codes: IEA electronic annotation

Genes annotated directly (1):
- FCER2 (Fc epsilon receptor II): enables, IEA
